Transcription factor: FBXL19 (F-box and leucine rich repeat protein 19)
Species: Homo sapiens
Database: ChEA3 tissue library, endocrine glands
Content: genes co-expressed with the factor in samples of this tissue

Co-expressed genes (300):
ZNF598, U2AF2, PCBP4, SYMPK, SCRIB, DVL1, ATXN7L3, DLG4, NSMF, SHC1, KIFC2, AIDA, LRFN4, ARAP3, ZNF768, ZFP41, NLGN2, ANAPC2, BRSK1, TCF3, BCAR1, PHC2, EDC4, PIAS3, CSNK1G2,
GOLGA2P7, ARHGAP23, RAB35, NDOR1, VARS1, PRRC2A, ZNF205, MARK4, PPP1R9B, PLEKHM2, OGFR, NACC1, MTA1, PXN, LRRC20, ATXN2L, CEP131, HDGF, BCL9L, LGR5, RCC2, CLCN7, SMTN, TRNP1, FLII,
FXYD2, AGRN, CARM1, FIBCD1, CDC37, NELFB, TAF5L, GDI1, RCN1, UBTD1, KHSRP, AKT1, INTS1, GPSM1, S100A16, CNIH2, SF3A2, MAPK11, RIPOR1, RAVER1, ZBTB12, PLCB3, SMG5, YAP1, CIC,
DNASE1L1, MFSD12, TMEM259, PRR12, ZC3H3, PSMD3, ODF2, SELENON, RUSC1, FOXD4L1, ZDHHC8, CDK16, REXO4, SGSM2, PKN3, TMEM250, SNAPC4, GOLGA2P10, SLCO4A1, MDC1, SRRM5, HRAS, CAPN15, CNTROB, KLC2,
SNPH, BRSK2, PKM, HGH1, NUS1P2, RNF26, YTHDF1, ELK3, TOR4A, KCTD17, NOMO1, MAZ, ADSS2, RPUSD1, CANT1, DNMBP, CTDNEP1, NUP188, GFER, NPPA, ZNF668, LSM14B, KLHL17, BOP1, VASP,
ANKRD18B, TMEM184B, TMED6, CLASRP, SMARCD1, FAM50A, UBQLN4, CIZ1, ZSWIM8, ZNF316, FBXL6, OSCAR, EFL1, MSANTD3, CCDC183, CPSF1, ZNF142, TELO2, ABR, TAF4, CEMIP2, AC005077.14, PLEC, PA2G4, CSNK2A1,
NIBAN2, SPEG, TBKBP1, SZRD1, UBALD2, PHRF1, TBL3, ARHGEF25, JPT2, PPP6R1, MAPKAP1, UCN, LAMB3, EPHA2, EEF1D, ST3GAL1P1, MLLT11, FLNA, CCDC78, ELFN2, ARL8A, ANKRD18EP, TEAD4, API5, HLA-K,
PRR14, CEP170B, SRRT, SCAF1, HNRNPU, SETD1B, DCAF15, NUTM2A, RIPK4, RHOT2, SH3KBP1, INO80E, PPP2R5D, MARVELD1, RRAS2, CHTOP, TPBGL, UNC5A, ZBTB18, MTMR1, KIF7, C15orf62, MGAT5B, DPP7, TGFBR3L,
AXIN1, FSIP1, CERS2, FBRS, SHC2, OGFRL1, NME2, USP10, ZC3H4, GALNT14, DAZAP1, INPPL1, FZD6, GGN, TRIM28, RP13-608F4.5, RP11-146E13.5, ALPK2, EIF3B, DNAJC11, CDK11B, RP4-576H24.4, SH3GL1, TOX2, NEURL4,
ARFGAP1, CSPG5, PTBP1, HSF1, PIEZO1, SAPCD2, ZBTB7B, LRRC14, SUV39H1, RTEL1, CTD-2116N17.1, PLEKHA3P1, MAP4, ENO2, FTSJ3, SEPTIN2, ASIC3, AMPD2, EIF2S3, SBNO2, PIP5K1C, MYO1C, LOXL2, CATSPERQ, FADD,
ST6GALNAC6, AL589743.1, COL22A1, FAM86C1P, DRICH1, CBX8, ZNF865, FGD1, SP140, AGAP3, CPTP, ZNF692, TTYH3, RHBDF1, EHBP1L1, ILF3, HCN2, ADGRB2, CDK2AP1, DAPK3, RP11-1166P10.1, CAPN2, WNT5B, POLD1, MPZL1,
TNFRSF10B, PHLDA2, FIGNL2, CTTNBP2NL, TEAD2, CAP2, IRAK1, PFDN6, TGM2, TNIP2, SORBS3, S100A3, C12orf75, HCFC1, TAOK2, JRK, NECTIN1, ASIC1, CDK3, NPIPA1, FPGS, TRPV4, POGK, PLXNA1, TRAM1
